Short QT Syndrome 7
Homo sapiens, Rat Genome Database disease ontology annotations

A syndrome characterized by a corrected QT interval of 370 ms or less and a J-point to T-peak less than 140 ms. Caused by heterozygous mutation in the SLC4A3 gene on chromosome 2q35.

Identifier: DOID:9004002
Synonyms: SLC4A3-RELATED CONDITION; SQT7
Parent terms: is a short QT syndrome
Evidence codes: IAGP association of genotype and phenotype

Genes annotated directly (1):
- SLC4A3 (solute carrier family 4 member 3): IAGP from ClinVar; IAGP from OMIM; IAGP from ClinVar PMID:25741868; 1 more
